microRNA set: 5'-3' RNA helicase activity (GO:0032574)
Species: Homo sapiens
Database: miEAA, GO Annotations indirect mature

microRNAs (11):
hsa-miR-155-5p hsa-miR-877-3p hsa-miR-18a-5p hsa-let-7b-5p hsa-miR-1-3p hsa-miR-16-5p hsa-miR-18a-3p hsa-miR-615-3p hsa-miR-124-3p hsa-miR-26b-5p hsa-miR-34a-5p
